KDM1B (Homo sapiens): relations recorded in curated interaction databases

KDM1B interacts with ABLIM2 (BioGRID) [PMID 33961781]; ANKRD9 (BioGRID) [PMID 33961781]; ASXL2 (IntAct/BioGRID) [PMID 26186194, 26496610, 27705803, 28514442, 33961781]; BAP1 (IntAct/BioGRID) [PMID 19615732, 19815555, 20805357, 26496610, 27705803, 33961781]; BRD2 (BioGRID) [PMID 31753913]; BRD3 (BioGRID) [PMID 30554943, 31753913]; BRD4 (BioGRID) [PMID 31753913, 32416067]; C19orf48P (BioGRID) [PMID 33961781]; C8B (BioGRID) [PMID 33961781]; CASC3 (IntAct/BioGRID) [PMID 26496610]; CBX1 (BioGRID) [PMID 35271311]; CCNT1 (BioGRID) [PMID 20670891]; CEP192 (IntAct/BioGRID) [PMID 26496610]; COX5A (IntAct/BioGRID) [PMID 26496610]; CPSF3 (IntAct/BioGRID) [PMID 26496610]; CUL3 (BioGRID) [PMID 35563538]; CYLD (BioGRID) [PMID 31067453]; DYNC1I2 (IntAct/BioGRID) [PMID 26496610]; EHMT2 (BioGRID) [PMID 20670891]; ELF1 (IntAct/BioGRID) [PMID 35140242]; ESR1 (IntAct/BioGRID) [PMID 31527615]; ESR2 (BioGRID) [PMID 29509190]; FHIP1B (IntAct) [PMID 34882091]; FOXK2 (BioGRID) [PMID 25609649]; GLYR1 (IntAct/BioGRID) [PMID 26186194, 28514442, 33961781].
KDM1B interacts with H2BC10 (IntAct/BioGRID) [PMID 25281560]; H2BC21 (BioGRID) [PMID 35271311]; H2BC4 (IntAct/BioGRID) [PMID 25281560]; H2BC6 (IntAct/BioGRID) [PMID 25281560]; H2BC7 (IntAct/BioGRID) [PMID 25281560]; H2BC8 (IntAct/BioGRID) [PMID 25281560]; H3-3A (BioGRID) [PMID 36089195]; H3-3B (BioGRID) [PMID 36089195]; H3-4 (BioGRID) [PMID 25773598]; H3C1 (IntAct/BioGRID) [PMID 23266887, 25281560, 36089195]; H3C10 (IntAct/BioGRID) [PMID 23266887, 25281560, 36089195]; H3C11 (IntAct/BioGRID) [PMID 23266887, 25281560, 36089195]; H3C12 (IntAct/BioGRID) [PMID 23266887, 25281560, 36089195]; H3C2 (IntAct/BioGRID) [PMID 23266887, 25281560, 36089195]; H3C3 (IntAct/BioGRID) [PMID 23266887, 25281560, 36089195]; H3C4 (IntAct/BioGRID) [PMID 23266887, 25281560, 36089195]; H3C6 (IntAct/BioGRID) [PMID 23266887, 25281560, 36089195]; H3C7 (IntAct/BioGRID) [PMID 23266887, 25281560, 36089195]; H3C8 (IntAct/BioGRID) [PMID 23266887, 25281560, 36089195]; H4C1 (BioGRID) [PMID 30804502]; H4C11 (BioGRID) [PMID 30804502]; H4C12 (BioGRID) [PMID 30804502]; H4C13 (BioGRID) [PMID 30804502]; H4C14 (BioGRID) [PMID 30804502]; H4C15 (BioGRID) [PMID 30804502].
KDM1B interacts with H4C16 (BioGRID) [PMID 30804502]; H4C2 (BioGRID) [PMID 30804502]; H4C3 (BioGRID) [PMID 30804502]; H4C4 (BioGRID) [PMID 30804502]; H4C5 (BioGRID) [PMID 30804502]; H4C6 (BioGRID) [PMID 30804502]; H4C8 (BioGRID) [PMID 30804502]; H4C9 (BioGRID) [PMID 30804502]; HAVCR2 (IntAct/BioGRID) [PMID 28514442, 33961781]; HEATR3 (IntAct/BioGRID) [PMID 26496610]; HSCB (IntAct/BioGRID) [PMID 28380382]; KAT6A (BioGRID) [PMID 26186194, 26496610, 27705803, 28514442, 33961781]; KMT2C (BioGRID) [PMID 29785026]; MBD5 (BioGRID) [PMID 36180891]; MBD6 (BioGRID) [PMID 36180891]; MDC1 (IntAct/BioGRID) [PMID 29656893]; MPHOSPH8 (BioGRID) [PMID 35831314]; NDUFA10 (IntAct/BioGRID) [PMID 26186194, 28514442, 33961781]; NSD3 (IntAct/BioGRID) [PMID 20670891, 26496610]; OGT (BioGRID) [PMID 25773598]; PAXIP1 (BioGRID) [PMID 20670891]; PTGES3 (BioGRID) [PMID 33961781]; S100A6 (BioGRID) [PMID 33961781]; SH2D2A (IntAct/BioGRID) [PMID 26186194, 28514442, 33961781]; SMC1A (BioGRID) [PMID 20670891].
KDM1B interacts with SPATA17 (IntAct/BioGRID) [PMID 26186194, 28514442, 33961781]; TAFA3 (IntAct/BioGRID) [PMID 28514442, 33961781]; UBE2D3 (BioGRID) [PMID 25773598]; USO1 (BioGRID) [PMID 35831314]; WDR5 (BioGRID) [PMID 20670891]; YY1 (IntAct/BioGRID) [PMID 35140242].